Organism: Homo sapiens
Source: Harmonizome dataset Tabula Sapiens Gene-Cell Associations
Set type: cell type
Association: gene-cell type associations by differential expression of gene across cell types
Measurement: gene expression by RNA-seq

Genes (100):
SLC16A6, IL10, TMIGD3, EREG, SLC40A1, C5AR2, MERTK, NLRP3, IFI30, SLC8B1, C5AR1, CCRL2, ADGRE2, GFRA2, SLC43A2, FMN1, TMEM106A, RNF144B, OR2B11, THBS1, SIGLEC10, FGL2, TNFRSF1B, IL1R2, PTPRE,
RAB20, MXD1, SH2B3, NANOGNB, CMKLR1, IRAK3, DPYD, SERPINB9, CPM, ZEB2, GPBAR1, TBXAS1, KCNE1, IGSF6, MAFB, GPR35, CCR1, CSF1R, PLEK, MMP19, MCOLN1, SIGLEC11, IL1B, CD163, CTSB,
NOD2, ADAP2, CD84, NR1H3, CTSS, LILRB1, CD300A, SIGLEC7, MRC1, CYBB, ABI3, PLCB2, MPEG1, RASGEF1B, DAAM2, HBEGF, MTSS1, SLC11A1, SLC1A3, SLC2A6, ITGAX, HCLS1, NINJ1, HCK, P2RY1,
RAB39A, MYO7A, SH3TC1, STAB1, FES, ACSL1, PLAUR, LILRB5, TIMD4, APOBR, CHST15, TNF, LYVE1, P2RY13, FCGRT, LGALS9, HMOX1, NFAM1, C3AR1, TRIM14, FKBP15, DMXL2, GPM6A, MEFV, EHBP1L1

Set: Liver-endothelial cell
endothelial cell from liver associated with CL_0000115 (Tabula Sapiens)
